Chlamydia Infections
Homo sapiens, DisGeNET, all sources

UMLS: C0008149
Class: Disease or Syndrome

Score 0.3 or more (2):
- IFNG (interferon gamma)
- TNF (tumor necrosis factor)

Score below 0.1, mostly text-mined (86):
IL10, TLR4, TLR2, NOD1, CASP9, HLA-A, IFNB1, IL17A, MBL2, NOS2, NECTIN1, TLR3, VDR, ACTB, APAF1, STS, BCL2, C3, CASP3, CD28, CCR5, CCR7, CRP, CYP27B1, DHCR7,
SERPINB1, ENO1, ERN1, FN1, HLA-DRB1, HSPD1, IL4, CXCL8, IL10RA, IL18, IDO1, ITGB1, LGALS1, MIP, MYD88, P2RX1, P2RX3, P2RX4, P2RX5, P2RX7, P2RY1, P2RY2, P4HB, FURIN, PIGR,
PIK3CA, PIK3CB, PIK3CD, PIK3CG, PTGS2, RAB6A, SHC1, SLC2A1, SLC2A3, SLC18A1, TRBV20OR9-2, CCV, RAB11A, RIPK2, TNFRSF10A, P2RX6, MTA2, ATG5, TREX1, MMRN1, ATF6, P2RX2, CLEC4E, PYCARD, ISYNA1,
RAB14, TLR9, NOD2, ARHGEF28, OTULIN, NLRP3, CGAS, CYP2R1, RBM45, MIR106A, P2RX5-TAX1BP3
